Organism: Homo sapiens
Source: DISEASES (Jensen lab), knowledge channel; confidence from 1 to 5

Genes annotated directly (1):
- INSR (insulin receptor): confidence 5, MedlinePlus

Term: Donohue syndrome
A syndrome that is characterized by protuberant and low-set ears, flaring nostrils, thick lips, enlarged secondary sex organs and overwhelming insulin resistance and has material basis in mutation within the INSR gene causing abnormalities in the insulin receptor.
Identifier: DOID:0050470
Synonyms: leprechaunism; leprechaunism syndrome
Parent terms: is a autosomal recessive disease; is a syndrome; is a Multiple Abnormalities; is a Craniofacial Abnormalities; is a diabetes mellitus
